CD40 signaling pathway (GO:0023035)
Rattus norvegicus, miEAA, GO Annotations indirect mature

microRNAs (2):
- rno-miR-29b-3p
- rno-miR-124-3p
